Organism: Homo sapiens
Source: miEAA, miRTarBase mature

microRNAs (50):
hsa-miR-3180-5p, hsa-miR-25-3p, hsa-miR-7976, hsa-miR-15a-5p, hsa-miR-6838-5p, hsa-miR-497-5p, hsa-miR-503-5p, hsa-miR-651-3p, hsa-miR-1252-5p, hsa-miR-764, hsa-miR-92a-3p, hsa-miR-660-5p, hsa-miR-4524a-5p, hsa-miR-4267, hsa-miR-6859-3p, hsa-miR-1207-3p, hsa-miR-922, hsa-miR-657, hsa-miR-6791-5p, hsa-miR-204-3p, hsa-miR-6124, hsa-miR-6799-3p, hsa-miR-6720-5p, hsa-miR-3649, hsa-miR-4292,
hsa-miR-363-3p, hsa-miR-92b-3p, hsa-miR-183-3p, hsa-miR-3173-5p, hsa-miR-424-5p, hsa-miR-146b-3p, hsa-miR-3665, hsa-miR-4452, hsa-miR-624-5p, hsa-miR-6811-5p, hsa-miR-590-3p, hsa-miR-15b-5p, hsa-miR-374b-3p, hsa-miR-4646-5p, hsa-miR-195-5p, hsa-miR-6512-3p, hsa-miR-874-3p, hsa-miR-5186, hsa-miR-32-5p, hsa-miR-137-3p, hsa-miR-4524b-5p, hsa-miR-367-3p, hsa-miR-646, hsa-miR-16-5p, hsa-miR-6511b-5p

microRNA set: XKR7
